peptide antigen binding
Mus musculus, Gene Ontology annotations

Binding to an antigen peptide.

Identifier: GO:0042605
Parent terms: is a antigen binding; is a peptide binding
Aspect: molecular function
Evidence codes: IBA biological aspect of ancestor; IDA direct assay; IEA electronic annotation; IMP mutant phenotype; ISO sequence orthology; ISS sequence or structural similarity; TAS traceable author statement

Genes annotated directly (12):
- Dhcr24 (24-dehydrocholesterol reductase): enables, ISS; IEA; ISO
- H2-Aa (histocompatibility 2, class II antigen A, alpha): enables, IDA PMID:11069069; IDA PMID:9432982; IBA
- H2-Ab1 (histocompatibility 2, class II antigen A, beta 1): enables, IDA PMID:11069069; IDA PMID:9432982; IBA
- H2-K1 (histocompatibility 2, K1, K region): enables, IDA PMID:16461341; IBA; ISO
- H2-M3 (histocompatibility 2, M region locus 3): enables, IDA PMID:16461341; IDA PMID:16476767; IMP PMID:16476767; IDA PMID:8464890; 1 more
- H2-Q9 (histocompatibility 2, Q region locus 9): enables, IDA PMID:18541714; IBA
- Maml1 (mastermind like transcriptional coactivator 1): enables, IEA; ISO
- Slc7a9 (solute carrier family 7 (cationic amino acid transporter, y+ system), member 9): enables, ISS
- Tap1 (transporter 1, ATP-binding cassette, sub-family B (MDR/TAP)): contributes to, ISO | enables, IEA; ISO
- Tap2 (transporter 2, ATP-binding cassette, sub-family B (MDR/TAP)): contributes to, ISO | enables, IEA; ISO
- Tapbp (TAP binding protein): enables, IDA PMID:12788224; TAS PMID:12788224; IEA
- Trbv1 (T cell receptor beta, variable 1): enables, IDA PMID:22065767; IBA

Genes annotated directly: enables, IBA; ISO (10):
H2-Q8 H2-T23 H2-Q7 H2-Q6 H2-M2 H2-Eb1 H2-M10.1 H2-L H2-D1 H2-Q10

Genes annotated directly: enables, ISO (6):
H2-Eb2, H2-M10.2, H2-M10.4, H2-Q1, H2-Q2, H2-Q4

Genes annotated directly: enables, IBA (25):
- Trav14-2 (T cell receptor alpha variable 14-2)
- Trav7-4 (T cell receptor alpha variable 7-4)
- Trav7-6 (T cell receptor alpha variable 7-6)
- H2-DMa (histocompatibility 2, class II, locus DMa)
- Trav14d-3-dv8 (T cell receptor alpha variable 14D-3-DV8)
- H2-Ea (histocompatibility 2, class II antigen E alpha)
- Trav19 (T cell receptor alpha variable 19)
- Trav7-1 (T cell receptor alpha variable 7-1)
- H2-M9 (histocompatibility 2, M region locus 9)
- H2-DMb1 (histocompatibility 2, class II, locus Mb1)
- H2-T3 (histocompatibility 2, T region locus 3)
- Trav14-3 (T cell receptor alpha variable 14-3)
- H2-T24 (histocompatibility 2, T region locus 24)
- H2-T5 (histocompatibility 2, T region locus 5)
- Trav14n-3 (T cell receptor alpha variable 14N-3)
- B2m (beta-2 microglobulin)
- H2-M11 (histocompatibility 2, M region locus 11)
- H2-Ob (histocompatibility 2, O region beta locus)
- Trav15-2-dv6-2 (T cell receptor alpha variable 15-2-DV6-2)
- Trav7d-4 (T cell receptor alpha variable 7D-4)
- Trav7n-4 (T cell receptor alpha variable 7N-4)
- Trav14-1 (T cell receptor alpha variable 14-1)
- H2-M1 (histocompatibility 2, M region locus 1)
- H2-Oa (histocompatibility 2, O region alpha locus)
- Trav7-5 (T cell receptor alpha variable 7-5)

Shown not to apply (1):
- Fcgrt (Fc fragment of IgG receptor and transporter): enables, ISS
